Structure: ABalpppappa
Species: Caenorhabditis elegans
Database: WormBase anatomy annotations
Description: embryonic cell
Identifier: WBbt:0006384
Parent terms: is a apoptotic cell; is a embryonic cell

Genes expressed here (4):
- egl-18 (Putative transcription factor egl-18): WBPaper00004833
- elt-6 (Transcription factor elt-6): WBPaper00004833
- hcp-3 (Histone H3-like centromeric protein hcp-3): uncertain, WBPaper00005281
- ttx-3 (LIM/homeobox protein ttx-3): WBPaper00040986
